microRNA set: autophagosome-lysosome fusion (GO:0061909)
Species: Homo sapiens
Database: miEAA, GO Annotations indirect mature

microRNAs (291):
hsa-let-7a-5p, hsa-let-7b-5p, hsa-let-7c-5p, hsa-let-7d-5p, hsa-let-7e-5p, hsa-let-7f-5p, hsa-let-7g-5p, hsa-let-7i-5p, hsa-miR-101-3p, hsa-miR-106a-5p, hsa-miR-106b-3p, hsa-miR-106b-5p, hsa-miR-1197, hsa-miR-1207-5p, hsa-miR-122-5p, hsa-miR-1227-5p, hsa-miR-1233-5p, hsa-miR-1243, hsa-miR-1251-3p, hsa-miR-1257, hsa-miR-126-3p, hsa-miR-1267, hsa-miR-1273h-5p, hsa-miR-1275, hsa-miR-1276,
hsa-miR-128-1-5p, hsa-miR-128-2-5p, hsa-miR-1296-3p, hsa-miR-1296-5p, hsa-miR-133a-5p, hsa-miR-1343-5p, hsa-miR-138-5p, hsa-miR-145-5p, hsa-miR-148a-3p, hsa-miR-148b-3p, hsa-miR-149-3p, hsa-miR-150-5p, hsa-miR-151a-5p, hsa-miR-151b, hsa-miR-152-3p, hsa-miR-1537-3p, hsa-miR-155-5p, hsa-miR-16-1-3p, hsa-miR-16-5p, hsa-miR-17-5p, hsa-miR-183-5p, hsa-miR-185-5p, hsa-miR-186-5p, hsa-miR-1915-3p, hsa-miR-192-5p,
hsa-miR-193b-3p, hsa-miR-202-3p, hsa-miR-20a-5p, hsa-miR-20b-5p, hsa-miR-211-3p, hsa-miR-214-3p, hsa-miR-214-5p, hsa-miR-215-5p, hsa-miR-218-5p, hsa-miR-219a-1-3p, hsa-miR-219b-3p, hsa-miR-222-3p, hsa-miR-223-3p, hsa-miR-26b-5p, hsa-miR-2909, hsa-miR-296-5p, hsa-miR-29b-1-5p, hsa-miR-29b-2-5p, hsa-miR-302a-3p, hsa-miR-302b-3p, hsa-miR-302c-3p, hsa-miR-302d-3p, hsa-miR-302e, hsa-miR-302f, hsa-miR-30a-5p,
hsa-miR-30b-3p, hsa-miR-30b-5p, hsa-miR-30c-1-3p, hsa-miR-30c-2-3p, hsa-miR-30c-5p, hsa-miR-30d-5p, hsa-miR-30e-5p, hsa-miR-3120-5p, hsa-miR-3125, hsa-miR-3150a-3p, hsa-miR-3151-5p, hsa-miR-3175, hsa-miR-3180-5p, hsa-miR-3194-5p, hsa-miR-320a-3p, hsa-miR-324-5p, hsa-miR-331-3p, hsa-miR-335-5p, hsa-miR-338-3p, hsa-miR-342-5p, hsa-miR-345-3p, hsa-miR-34a-5p, hsa-miR-3618, hsa-miR-3619-5p, hsa-miR-3654,
hsa-miR-3660, hsa-miR-3661, hsa-miR-367-5p, hsa-miR-3689a-3p, hsa-miR-3689b-3p, hsa-miR-3689c, hsa-miR-372-3p, hsa-miR-373-3p, hsa-miR-378a-3p, hsa-miR-378b, hsa-miR-378c, hsa-miR-378d, hsa-miR-378e, hsa-miR-378f, hsa-miR-378h, hsa-miR-378i, hsa-miR-3909, hsa-miR-3914, hsa-miR-3916, hsa-miR-3928-3p, hsa-miR-3929, hsa-miR-3973, hsa-miR-422a, hsa-miR-425-5p, hsa-miR-4253,
hsa-miR-4270, hsa-miR-4271, hsa-miR-4291, hsa-miR-4306, hsa-miR-4311, hsa-miR-4436b-3p, hsa-miR-4437, hsa-miR-4441, hsa-miR-4443, hsa-miR-4445-3p, hsa-miR-4447, hsa-miR-4458, hsa-miR-4463, hsa-miR-4472, hsa-miR-4477a, hsa-miR-4478, hsa-miR-4500, hsa-miR-4519, hsa-miR-4525, hsa-miR-4526, hsa-miR-455-3p, hsa-miR-4632-5p, hsa-miR-4644, hsa-miR-4645-3p, hsa-miR-4651,
hsa-miR-4655-5p, hsa-miR-4664-5p, hsa-miR-4665-5p, hsa-miR-4667-3p, hsa-miR-4668-3p, hsa-miR-4683, hsa-miR-4684-3p, hsa-miR-4697-3p, hsa-miR-4714-5p, hsa-miR-4721, hsa-miR-4723-5p, hsa-miR-4725-3p, hsa-miR-4726-3p, hsa-miR-4728-5p, hsa-miR-4731-3p, hsa-miR-4747-5p, hsa-miR-4761-3p, hsa-miR-4763-3p, hsa-miR-4768-3p, hsa-miR-4779, hsa-miR-4786-3p, hsa-miR-4786-5p, hsa-miR-4795-5p, hsa-miR-4801, hsa-miR-485-5p,
hsa-miR-491-5p, hsa-miR-5004-5p, hsa-miR-500a-5p, hsa-miR-501-5p, hsa-miR-5010-5p, hsa-miR-5088-5p, hsa-miR-512-3p, hsa-miR-5193, hsa-miR-5195-3p, hsa-miR-5196-5p, hsa-miR-519d-3p, hsa-miR-520a-3p, hsa-miR-520b-3p, hsa-miR-520c-3p, hsa-miR-520d-3p, hsa-miR-520e-3p, hsa-miR-520g-3p, hsa-miR-520h, hsa-miR-521, hsa-miR-526b-3p, hsa-miR-539-5p, hsa-miR-545-3p, hsa-miR-548al, hsa-miR-548c-3p, hsa-miR-5589-3p,
hsa-miR-5687, hsa-miR-5690, hsa-miR-5698, hsa-miR-5701, hsa-miR-5702, hsa-miR-571, hsa-miR-583, hsa-miR-608, hsa-miR-6131, hsa-miR-6134, hsa-miR-615-3p, hsa-miR-622, hsa-miR-625-5p, hsa-miR-628-5p, hsa-miR-631, hsa-miR-634, hsa-miR-6515-3p, hsa-miR-6515-5p, hsa-miR-6516-5p, hsa-miR-659-3p, hsa-miR-665, hsa-miR-6716-5p, hsa-miR-6729-3p, hsa-miR-6731-5p, hsa-miR-6735-5p,
hsa-miR-6737-5p, hsa-miR-6747-5p, hsa-miR-6748-3p, hsa-miR-6754-5p, hsa-miR-6756-5p, hsa-miR-6760-5p, hsa-miR-6762-5p, hsa-miR-6763-5p, hsa-miR-6764-5p, hsa-miR-6766-5p, hsa-miR-6778-5p, hsa-miR-6779-5p, hsa-miR-6780a-5p, hsa-miR-6780b-5p, hsa-miR-6785-5p, hsa-miR-6788-5p, hsa-miR-6799-5p, hsa-miR-6801-3p, hsa-miR-6810-3p, hsa-miR-6812-5p, hsa-miR-6819-5p, hsa-miR-6825-5p, hsa-miR-6840-3p, hsa-miR-6845-5p, hsa-miR-6847-5p,
hsa-miR-6849-3p, hsa-miR-6858-3p, hsa-miR-6859-5p, hsa-miR-6862-5p, hsa-miR-6870-5p, hsa-miR-6878-5p, hsa-miR-6879-5p, hsa-miR-6881-3p, hsa-miR-6883-5p, hsa-miR-6884-5p, hsa-miR-6887-3p, hsa-miR-6888-3p, hsa-miR-6888-5p, hsa-miR-6894-5p, hsa-miR-7-5p, hsa-miR-7106-5p, hsa-miR-7111-5p, hsa-miR-7113-5p, hsa-miR-7154-3p, hsa-miR-7155-5p, hsa-miR-7160-5p, hsa-miR-7162-3p, hsa-miR-761, hsa-miR-765, hsa-miR-766-5p,
hsa-miR-7704, hsa-miR-7843-3p, hsa-miR-7843-5p, hsa-miR-8085, hsa-miR-874-5p, hsa-miR-877-3p, hsa-miR-887-5p, hsa-miR-890, hsa-miR-9-5p, hsa-miR-92a-2-5p, hsa-miR-93-5p, hsa-miR-934, hsa-miR-939-5p, hsa-miR-9500, hsa-miR-98-5p, hsa-miR-99b-5p
